# autosomal recessive osteopetrosis 5

Organism: Mus musculus
Source: Rat Genome Database disease ontology annotations
Evidence codes: IAGP association of genotype and phenotype; ISO sequence orthology

An osteopetrosis characterized by autosomal recessive inheritance that has material basis in mutation in the OSTM1 gene on chromosome 6q21.

Genes annotated directly (1):
- Ostm1 (osteopetrosis associated transmembrane protein 1): IAGP from MouseDO; ISO from CTD; ISO from OMIM; 1 more

Identifier: DOID:0110939
Synonyms: infantile malignant osteopetrosis 3; OPTB5; OSTM1-RELATED CONDITION
Parent terms: is a autosomal recessive disease; is a osteopetrosis
